hsa-miR-522-5p
Homo sapiens, DIANA-TarBase v9

Targets supported by AGO-IP (423):
ABRAXAS2, ACAD9, ACTR1A, ACYP2, ADA, ADCYAP1, ADO, AEN, AGGF1, AK9, ANAPC13, ANKRD13C, ANXA5, AP1M1, AP3M1, APIP, ARID4B, ARL5B, ARL8A, ARMC10, ARPP19, ARRDC3, ARV1, ASCC1, ATG12,
ATG9A, ATP1B1, ATP23, ATP5MC2, ATP6AP2, ATP6V0B, ATPAF1, AZIN1, BBS12, BCDIN3D, BCL2L1, BMPR1A, BNIP2, BRD7, BRIX1, BUB3, C1D, C1GALT1, C1orf198, C1orf52, C21orf91, C2orf68, C8orf76, CAMK2N1, CAPZA2,
CASD1, CASP14, CCAR1, CCDC117, CCDC186, CCDC25, CCDC71L, CCDC82, CCDC91, CCN1, CCNB1IP1, CCNC, CCNH, CDC42, CDC42SE1, CDK5R1, CENPI, CEP85, CHCHD7, CHMP3, CHRAC1, CIAO1, CIAO2A, CLDND1, CLIC4,
CLK4, CMTR2, CNEP1R1, COL15A1, COMMD6, COX7C, CPSF7, CSRNP1, CUL1, CWF19L1, CX3CL1, CYB5R4, DAPK1, DBR1, DCAF4, DCLRE1B, DCPH1, DCUN1D4, DEDD2, DET1, DHX40, DIMT1, DMTF1, DNAJC25, DNM3,
DNTTIP2, DPH3, DPH6, DTWD1, DTWD2, DTX4, DUSP4, DUT, ECI2, EI24, EIF1AD, EIF2A, ELAVL1, ELOVL7, EMP2, EPB41L2, EPB41L4B, ERH, ETFRF1, FAHD1, FAM114A1, FAM120AOS, FAM161A, FAM53C, FASTKD5,
FBXL12, FBXO25, FECH, FEM1C, FKBP1C, FN3KRP, FUCA2, FUT8, GATAD2B, GBP4, GCFC2, GDI2, GET3, GINS1, GM2A, GNA13, GNL3L, GOLGA1, GOLGA7, GPCPD1, GPR180, GTF3A, GYG1, HADHB, HAPSTR1,
HCCS, HDDC2, HEBP2, HIGD2A, HMGA1, HMGA2, HNRNPL, HOXA1, HSF2, IER2, IL1RAP, IRF6, JOSD1, KDELR1, KLF8, LAMTOR2, LAMTOR3, LARP1B, LIN54, LITAF, LMO7, LSM11, LSM5, LYAR, LZIC,
M6PR, MANEAL, MANSC1, MAP3K13, MAPKAPK2, MAPKAPK3, MAST4, MAT2B, MAX, MBNL2, MCUB, MID2, MINDY3, MINK1, MIS18BP1, MNAT1, MOB4, MON1A, MORF4L1, MPZL1, MRPL22, MRPL47, MRPL48, MRPS14, MRTFA,
MSANTD2, MSL1, MSMO1, MTARC1, MTNAP1, MUL1, MX1, MYB, MZT1, NARS1, NCCRP1, NCEH1, NDUFA5, NDUFA8, NET1, NHLRC1, NHLRC3, NKAPD1, NKIRAS1, NME6, NPAT, NPTN, NR6A1, NUDT5, NUP54,
OLR1, ORC5, PAQR3, PARP12, PCBP1, PCNP, PCTP, PDE12, PDE6D, PDGFC, PDIA5, PEX2, PGAM1, PHAX, PIGH, PIGN, PIM1, PIP4K2A, PIP4P2, PITHD1, PLBD2, PLEKHA1, PNRC2, POP4, POPDC3,
PPIG, PPIL1, PPIL2, PPME1, PSMA6, PSMG2, PTGES3, PTP4A2, PUDP, PWP1, PXYLP1, PYCR2, RAB14, RAB23, RAB8A, RAB8B, RAD51AP1, RALA, RBM22, RBM48, RBMX, RBMXL1, RBPMS, RCAN3, RCC2,
REEP3, REXO2, RFC3, RFK, RMDN1, RNF187, RNF2, RNF217, RNF4, RPGRIP1L, RPP30, RPS13, RPS2, RPS5, RSL24D1, RSU1, RTKN2, S100PBP, SAP130, SAT2, SCAMP5, SCML1, SDE2, SEC31A, SELENOF,
SERPINB8, SFT2D1, SHLD3, SHOC2, SIAH1, SIK1, SLC17A5, SLC25A24, SLC25A32, SLC25A5, SLC29A2, SLC38A9, SLC39A11, SLC44A3, SLC71A1, SMAP1, SMIM19, SMIM30, SNAPIN, SNRNP27, SNX6, SNX9, SPG21, SPSB1, SRD5A1,
SRI, SRPRA, SRSF4, SSBP4, STAC, STAM2, STK4, STOM, STX10, SUCO, SUMF2, SUSD6, TAF1C, TAF8, TAF9B, TBC1D20, TBC1D22B, TBC1D25, TBPL1, TCTN3, TDP2, TGDS, TGIF2, THAP5, THEM4,
THOC5, TIGAR, TIMCC, TLCD3A, TM9SF3, TMEM106C, TMEM167A, TMEM170A, TMEM248, TMEM50A, TMSB4X, TNRC6A, TOMM40, TOP1, TOR1AIP1, TPD52, TPM3, TRAF6, TRAPPC3, TRIB1, TSLIG3A, TSNAX, TULP3, TUSC2, TXNDC12,
TXNDC9, TXNL4B, UBE2H, UBE2Q2, UNC119, USP25, USP36, USP8, VEGFA, VIRMA, WAC, WARS1, WASL, WDCP, WIPI1, XPNPEP3, YAF2, YARS2, YOD1, ZBTB33, ZBTB6, ZC3H7B, ZC3H8, ZDHHC6, ZFYVE21,
ZNF12, ZNF155, ZNF211, ZNF225, ZNF234, ZNF280C, ZNF281, ZNF345, ZNF461, ZNF473, ZNF529, ZNF532, ZNF534, ZNF561, ZNF562, ZNF7, ZNF776, ZNF800, ZNF805, ZNF875, ZNF92, ZRANB2, ZXDA

Targets supported by AGO-IP, IMPACT-Seq (10):
CDKN2A, DEK, EDN1, EXOC2, GOLPH3, MED28, MEX3D, RBPJ, SLC1A3, VAPA

Targets supported by AGO-IP, IMPACT-Seq, Luciferase Reporter Assay (1):
TGIF1

Targets supported by AGO-IP, IMPACT-Seq, Luciferase Reporter Assay, Microarrays, Western Blot (2):
E2F3 SOX4

Targets supported by AGO-IP, Luciferase Reporter Assay (7):
ADIPOR1, DYNLT1, EIF4EBP2, JUN, OTUD4, RTN3, YWHAQ

Targets supported by AGO-IP, Luciferase Reporter Assay, Microarrays, Western Blot (8):
BANF1, PFN1, FKBP1A, ERGIC1, YWHAZ, TFDP1, DHFR, ADAM17

Targets supported by AGO-IP, Microarrays, Western Blot (8):
- ASH2L (ASH2 like, histone lysine methyltransferase complex subunit)
- BMI1 (BMI1 proto-oncogene, polycomb ring finger)
- CDKN1B (cyclin dependent kinase inhibitor 1B)
- CNOT7 (CCR4-NOT transcription complex subunit 7)
- ELK1 (ETS transcription factor ELK1)
- FOXA1 (forkhead box A1)
- FOXP1 (forkhead box P1)
- TIMP3 (TIMP metallopeptidase inhibitor 3)

Targets supported by HITS-CLIP (3):
- ARPC5 (actin related protein 2/3 complex subunit 5)
- PSMB3 (proteasome 20S subunit beta 3)
- SLC22A7 (solute carrier family 22 member 7)

Targets supported by IMPACT-Seq (120):
ACP1, ALDH1B1, ALDH5A1, ANKS1A, AP3D1, ARID3A, ATM, ATXN1, ATXN2L, B4GALT1, BAG1, BLOC1S5-TXNDC5, BSG, C6orf62, CCDC127, CDYL, CEP192, CNN2, DCAF10, DCAF16, DENND4C, EEF2, EXOC3, EXOSC3, FAM20B,
FAM219A, FOCAD, FOXC1, GFOD1, GLG1, GNE, GNPDA2, GRHPR, HAUS6, HDGFL2, HIVEP1, HMGCS1, HMGN4, IL7R, INSR, ITPR3, KHSRP, LDLRAD4, LMF1, LMNB2, MARCHF6, MBD3, MELK, MIDN, MIMS1,
MKNK2, MPDZ, MPPE1, MTCL1, MYLIP, MYORG, NAPG, NAV1, NFIB, NFIC, NNT, NUP155, OAZ1, OXCT1, PKP3, PNPLA2, POLH, POLR1E, PPP4R1, PTBP1, PTPRS, RALBP1, RANBP6, REXO1, RGP1,
RICTOR, RIMOC1, RIPK1, RNF144B, RNF38, RNMT, RO60, RPLP2, RPS6, RRAGA, RREB1, SAFB, SAFB2, SEH1L, SLAIN2, SLC25A51, SLC30A9, SMCHD1, SMU1, SPIRE1, SSR1, TENT4A, TFAP2A, TLE5, TLN1,
TMEM259, TMEM267, TMEM33, TOMM5, TOPORS, TRIM38, TRIM6-TRIM34, TRIO, TTC33, TXNDC5, UBAP2, UBE2K, UBE2R2, VCP, VLDLR, WDR18, ZBTB5, ZBTB7A, ZFR, ZNF557

Targets supported by Luciferase Reporter Assay (1):
- MAL2 (mal, T cell differentiation protein 2)
